POU2F3 (POU class 2 homeobox 3)
Homo sapiens, ChEA3 tissue library, fibroblast

Content: genes co-expressed with the factor in samples of this tissue

Co-expressed genes (300):
LMO3 CDKL1 PPIL6 SLC25A48 SFI1 ZNF66 DOK2 CD3G CELF5 CTD-2062F14.2 EMX2 RPS3AP46 ALG14 LGI1 NIFKP4 RHD HNF1B GPLD1 MPZL3 OPRK1 LYPD4 GPR35 GCM1 DPP6 RP11-350G24.2
MTHFD2P1 CACNA1E MSX1 AMER3 OR8B5P CFAP157 SLC26A4 HINT3 RP11-503N18.5 MS4A2 ZNF688 ASGR1 RP11-628J14.1 KB-1980E6.2 SIX3 USF1 CELF4 SCUBE1 FAM110D PPIAL4G NOVA1 CCNDBP1 C16orf54 DLX6 AC008686.1
ELAVL3 SERAC1 MIR9-1HG TNIP3 STK31 FOXB1 AFMID PEAK3 ZNF414 ZNF578 ATP8A2 HTATSF1P1 ADRB1 TRIM72 ZSWIM1 SUZ12P1 RP1-34L19.1 DAW1 ZNF285 AC083899.1 PCDH17 MDGA2 AC002429.5 PGBD4 CICP27
ZNF320 SULT1A1 RND1 LRRC4C MS4A10 UBTFL11 LILRA5 ANKRD13D FUT2 GRIA4 CCDC170 EMCN FCGR2A CNR2 GDPGP1 H2BC26 METTL16 HMGN1P14 CACNA1A FAR2P1 SYT12 DSTNP1 HIF3A AC091493.1 EYA1
RSRC1 EFR3B FBXO48 C6orf132 AC004386.4 PPIE RND2 SKIDA1 ZNF268 IL1RAPL1 ZNF333 FAM76A PCDHB1 KXD1 GNPTAB SLC16A10 RP5-928E24.4 MON1B RP11-451G4.2 TCEANC SP110 KCNMB1 LRRC37A ELAPOR1 RIPPLY3
BPNT1 MAPKBP1 MYH7B NOL4 ERBB3 FMR1 ABC7-42418200C9.1 MEIOC SRGAP2B HOOK2 FBXL17 ADAMTS18 TIPE1 LTB4R GRM3 SAMD12 MARVELD3 ANKS4B PAX6 PAK5 SCLY PCDHGB6 SLC29A4 RAB12 DNAJB5P1
ICA1L IL5RA FGF18 ZNF652 TBR1 AC074141.3 CRB1 ONECUT2 ZNF284 GPATCH2 BCL10 PTGIR LLNLF-187D8.1 TMEM41A TIMM50 HNRNPA1P54 ITGAX ANO5 ZNF891 FOXP2 CCNC SHISA9 HAUS5 TLCD2 ADNP
HNRNPA1P40 SPATA4 MIA2 CD226 FKBP9P1 GJD2 RP5-994D16.11 PIGX NPFFR1 RP11-44M6.3 PER2 KHDRBS2 GAN RSKR U2AF1L4 RP11-334E6.2 PSD4 TTC39C TNFRSF25 ADPRHL1 SAMD3 BCDIN3D ZBTB25 LANCL3 RBFOX3
DCUN1D3 EMP2 RREB1 BTBD7P1 STRIP2 XKR4 DNASE1 ABCD4 USP27X RAD52 LIPH DOCK8 SIAE ACSF3 CCNL1 PDE11A SLITRK4 RP1-296G17.3 SENP2 SCAND3 KLHL30 SLITRK1 PPM1N ZNF397 NEK8
ZNF483 DAAM1 HES7 PPP1R9A ZC2HC1C BROX FGF12 NUGGC TRMT9B DCP1A RP11-113I24.1 NOS1AP KCNJ3 TMEM107 ZBTB20 SHROOM1 KIF3B NPAS3 ETV3 PTAFR SLC5A5 ZNG1E GPR83 MAS1 MOGAT3
SPATA17 CACNA1D CNKSR2 KCNMB4 ZNF286B GPR157 SRSF4 UBTFL9 PXYLP1 CRPPA STAG2 MOBP SLC15A1 CCR4 KCNJ15 RRN3P3 STK33P1 RAB2B BTN3A2 NDRG2 RPS6KA6 DCAKD SLITRK2 AICDA ZC3H4
TRIM41 ICA1 SCRG1 CYCSP35 STARD9 ZYG11A KLLN SCYL3 RHOXF2B SLC35F1 RP11-43P5.1 VAMP2 TRIML2 ARID3A FAM184B ZNF280B NOG AC000367.1 DCLRE1C ZNF527 PPARA SDC3 MIGA1 GPR85 TOX4
